Kinase: CDK1/Cdk1
Species: Mus musculus
Database: PTMsigDB
Category: kinase substrate sites curated by PhosphoSitePlus

Substrates and sites (22):
- Abl1 (Abl proto-oncogene 1, non-receptor tyrosine kinase): S569; T547
- Bad (BCL2-associated agonist of cell death): S128
- Cdk1 (cyclin dependent kinase 1): Y15
- Cdk7 (cyclin dependent kinase 7): S164
- Cebpa (CCAAT/enhancer binding protein alpha): S193; S21
- Crem (cAMP responsive element modulator): S290; S284; S133; S156
- Des (desmin): S32
- Foxo1 (forkhead box O1): S246
- Krt5 (keratin 5): T145; T24
- Lmna (lamin A): S392
- Mcm3 (minichromosome maintenance complex component 3): T719; S112
- Mcm4 (minichromosome maintenance complex component 4): T109; T19; T7; S87; S32
- Msx1 (msh homeobox 1): S136
- Myod1 (myogenic differentiation 1): S5; S200
- O88643: T212
- Polr2a (polymerase (RNA) II (DNA directed) polypeptide A): S1616; S1619
- Ppp1ca (protein phosphatase 1 catalytic subunit alpha): T320
- Ppp1r1a (protein phosphatase 1, regulatory inhibitor subunit 1A): S67
- Sox2 (SRY (sex determining region Y)-box 2): S39
- Src (src proto-oncogene, non-receptor tyrosine kinase): S74
- Tln1 (talin 1): S1589
- Vim (vimentin): S56
